# CHRM1 -> IL2 Production

Organism: Homo sapiens
Source: Enrichr library Elsevier Pathway Collection
Set type: genes taking part in a curated pathway
Resource: http://www.transgene.ru/disease-pathways/

Genes (29):
- GNAI2 (G protein subunit alpha i2)
- GRB2 (growth factor receptor bound protein 2)
- IL2 (interleukin 2)
- RASGRP1 (RAS guanyl releasing protein 1)
- PDPK1 (3-phosphoinositide dependent protein kinase 1)
- SRC (SRC proto-oncogene, non-receptor tyrosine kinase)
- RAP1A (RAP1A, member of RAS oncogene family)
- MAP2K2 (mitogen-activated protein kinase kinase 2)
- BRAF (B-Raf proto-oncogene, serine/threonine kinase)
- CHRM1 (cholinergic receptor muscarinic 1)
- ITPR1 (inositol 1,4,5-trisphosphate receptor type 1)
- MAPK1 (mitogen-activated protein kinase 1)
- RPS6KA5 (ribosomal protein S6 kinase A5)
- RASGRF1 (Ras protein specific guanine nucleotide releasing factor 1)
- EGFR (epidermal growth factor receptor)
- SHC1 (SHC adaptor protein 1)
- MAP2K3 (mitogen-activated protein kinase kinase 3)
- PTK2B (protein tyrosine kinase 2 beta)
- CREB1 (cAMP responsive element binding protein 1)
- MAPK14 (mitogen-activated protein kinase 14)
- JUN (Jun proto-oncogene, AP-1 transcription factor subunit)
- MAP2K1 (mitogen-activated protein kinase kinase 1)
- MAPKAPK2 (MAPK activated protein kinase 2)
- MAP3K1 (mitogen-activated protein kinase kinase kinase 1)
- RHOA (ras homolog family member A)
- MAP2K6 (mitogen-activated protein kinase kinase 6)
- SOS1 (SOS Ras/Rac guanine nucleotide exchange factor 1)
- MAPKAPK3 (MAPK activated protein kinase 3)
- MAPK3 (mitogen-activated protein kinase 3)
